Organism: Drosophila melanogaster
Source: FlyEnrichr library Anatomy GeneRIF
Set type: genes linked to the term through PubMed papers that mention both

Genes (23):
- AGO2 (Argonaute 2)
- armi (armitage)
- aub (aubergine)
- Cbl (Cbl proto-oncogene)
- chinmo (Chronologically inappropriate morphogenesis)
- drosha (drosha)
- Egfr (Epidermal growth factor receptor)
- fs(1)Yb (female sterile (1) Yb)
- Ggamma1 (G protein gamma subunit 1)
- gl (glass)
- goe (gone early)
- hh (hedgehog)
- Lam (Lamin)
- Lmx1a (LIM homeobox transcription factor 1 alpha)
- lncRNA:flam (flamenco)
- Mdr49 (Multi drug resistance 49)
- pasha (partner of drosha)
- Piezo (piezo)
- shf (shifted)
- tra (transformer)
- Wnt4 (Wnt oncogene analog 4)
- wun (wunen)
- Zfrp8 (Zinc finger protein RP-8)

Gene set: somatic cell
